# positive regulation of oxidative stress-induced neuron intrinsic apoptotic signaling pathway

Organism: Danio rerio
Source: Gene Ontology annotations
Aspect: biological process
Evidence codes: IEA electronic annotation

Any process that activates or increases the frequency, rate or extent of oxidative stress-induced neuron intrinsic apoptotic signaling pathway.

Genes annotated directly (1):
- fbxw7 (F-box and WD repeat domain containing 7): involved in, IEA

Identifier: GO:1903378
Synonyms: positive regulation of neuron intrinsic apoptotic signaling pathway in response to oxidative stress; up regulation of neuron intrinsic apoptotic signaling pathway in response to oxidative stress; up-regulation of neuron intrinsic apoptotic signaling pathway in response to oxidative stress; upregulation of neuron intrinsic apoptotic signaling pathway in response to oxidative stress
Parent terms: is a positive regulation of neuron apoptotic process; is a positive regulation of oxidative stress-induced intrinsic apoptotic signaling pathway; is a regulation of oxidative stress-induced neuron intrinsic apoptotic signaling pathway
Regulates: positively regulates neuron intrinsic apoptotic signaling pathway in response to oxidative stress
